Organism: Saccharomyces cerevisiae S288C
Source: Gene Ontology annotations
Aspect: molecular function
Evidence codes: IBA biological aspect of ancestor; IGI genetic interaction; IMP mutant phenotype

Genes annotated directly (2):
- FUN26: enables, IMP PMID:21349851; IBA
- NRT1: enables, IGI with FUN26 PMID:18258590; IGI with BNA1 PMID:18258590; IMP PMID:18258590

GO term: nicotinamide riboside transmembrane transporter activity
Enables the transfer of nicotinamide riboside, which is a pyridine-3-carboxamide covalently bonded to a ribose sugar, from one side of a membrane to the other.
Identifier: GO:0034257
Parent terms: is a nucleoside transmembrane transporter activity
